Organism: Homo sapiens
Source: miEAA, miRBase Seed family mature

microRNAs (1):
- hsa-miR-297

microRNA set: UGUAUGU
